Phenotype: premature metopic suture closure
Species: Mus musculus
Database: Mouse Genome Informatics, Mammalian Phenotype annotations of single-gene genotypes
Description: early closure of the metopic suture of the skull; premature closure of this suture compromises the transverse growth of both the frontal bones and can cause a narrow, triangular shaped forehead (trigonocephaly) that is associated with orbital hypotelorism
Identifier: MP:0030367
Synonyms: early fusion of frontal sutures; early fusion of interfrontal sutures; early fusion of median frontal sutures; early fusion of metopic sutures; metopic craniosynostosis; metopic suture craniosynostosis
Parent terms: is a premature cranial suture closure

Genes whose perturbation gives this phenotype (5):
- Axin2 (axin 2): Axin2<tm1Wbm>/Axin2<tm1Wbm> PMID:15790973
- Bey (bulgy-eye): Bey/Bey<+> PMID:9626498
- Fgfr1 (fibroblast growth factor receptor 1): Fgfr1<tm2.1Cxd>/Fgfr1<+> PMID:10942429
- Fgfr3 (fibroblast growth factor receptor 3): Fgfr3<tm1.1(FGFR3*)Ytc>/Fgfr3<tm1.1(FGFR3*)Ytc> PMID:28230213; Fgfr3<tm1.1(FGFR3*)Ytc>/Fgfr3<+> PMID:28230213
- Frem1 (Fras1 related extracellular matrix protein 1): Frem1<tm1Ksek>/Frem1<tm1Ksek> PMID:21931569; Frem1<bat>/Frem1<bat> PMID:21931569; Frem1<bat>/Frem1<+> PMID:21931569
